Organism: Caenorhabditis elegans
Source: WormEnrichr library Coexpression Predicted GO Biological Process 2018
Set type: genes predicted for the term from their co-expression with genes already linked to it

Genes (200):
abt-1, abt-5, acdh-8, acl-13, alg-3, alg-4, anp-1, ant-1.3, ant-1.4, aqp-3, B0207.7, B0218.5, B0524.2, C02G6.2, C03C10.2, C05C12.1, C06A8.6, C08F8.6, C09D4.3, C10G11.8, C14A4.13, C14C10.1, C18H7.4, C25A8.5, C27A7.5,
C27D6.11, C27D8.1, C28A5.6, C28F5.4, C33F10.12, C34B2.3, C35E7.10, C49C8.1, C50F4.10, C55B7.10, C55C3.4, C56A3.8, C56G2.5, catp-4, cbs-2, cdc-25.4, clp-3, clp-6, cnnm-4, cnnm-5, cpb-1, cpb-2, cyc-2.2, cyn-2, cysl-4,
D2024.1, D2045.5, dhhc-12, elo-7, elo-8, F17E9.3, F21F3.2, F22B3.8, F23C8.7, F23C8.8, F25F2.1, F26A1.3, F26A1.4, F26E4.5, F32B4.2, F33D11.7, F35C11.3, F36H12.9, F37A4.5, F38E1.3, F41G3.5, F53C3.1, F56F4.3, F57B9.8, F59A3.8,
F59A6.4, fer-1, fis-1, fog-3, frk-1, gcy-12, gcy-2, glna-3, glo-4, gskl-2, gsp-3, gsp-4, H05L14.1, hcp-2, hecw-1, his-70, K06H7.8, K07A3.3, K09B11.5, K09E4.1, K11C4.1, kin-14, kin-21, kin-24, kin-26,
kin-35, kin-5, kmo-2, M05D6.1, M7.7, marc-1, marc-2, mctp-1, mib-1, mps-3, msp-38, msp-77, nape-2, ncr-2, nkb-2, pck-3, R05H5.4, R10D12.10, R11E3.1, R13H9.6, rnh-1.1, rpn-6.2, scrm-5, scrm-6, scrm-7,
scrm-8, snf-10, snf-2, snf-5, snf-7, snf-9, spe-10, spe-12, spe-15, spe-17, spe-19, spe-21, spe-4, spe-41, spe-5, spe-55, spe-6, spe-8, sulp-6, T05A7.6, T05C12.1, T05F1.8, T06C10.3, T09B4.7, T11F8.4,
T15B12.2, T19D12.5, T21G5.1, T25B9.4, T25B9.5, tag-191, tag-314, tag-329, tag-344, ttbk-2.1, ttbk-2.2, ttbk-8.1, ttbk-8.2, twk-37, uggt-2, W01B6.5, W02B12.12, W03A5.1, W03G9.5, W06F12.3, wht-4, wht-5, wht-6, wht-8, Y106G6D.4,
Y106G6E.1, Y116A8C.24, Y38H8A.4, Y39G8C.2, Y43C5B.2, Y47G6A.13, Y52D5A.2, Y65B4A.9, Y69E1A.3, Y69F12A.1, Y71F9AL.2, Y71G12B.27, Y92H12A.2, ZC581.2, ZC581.7, ZK1251.3, ZK354.2, ZK354.6, ZK507.1, ZK507.3, ZK596.2, ZK622.1, ZK666.8, ZK945.8, ZK970.8

Gene list: peptidyl-serine phosphorylation (GO:0018105)
